# CADASIL pathway

Organism: Rattus norvegicus
Source: Rat Genome Database Pathway Ontology annotations
Evidence codes: ISS sequence or structural similarity

CADASIL - cerebral autosomal dominant arteriopathy with subcortical infarcts and leukoencephalopathy - a disease of the small cerebral arteries characterized by subcortical stroke and vascular dementia. It is associated with mutations in the Notch3 gene. More than fifty mutations are clustered within the first EGF repeats and involve the gain or loss of a cysteine.

Genes annotated directly (1):
- Notch3 (notch receptor 3): ISS PMID:14667809

Identifier: PW:0000346
Parent terms: is a cerebral arterial diseases pathway
